phosphoribosylamine-glycine ligase activity
Pseudomonas aeruginosa PAO1, Gene Ontology annotations

Catalysis of the reaction: 5-phospho-D-ribosylamine + ATP + glycine = N(1)-(5-phospho-D-ribosyl)glycinamide + ADP + 2 H+ + phosphate.

Identifier: GO:0004637
Parent terms: is a ligase activity, forming carbon-nitrogen bonds
Aspect: molecular function
Evidence codes: IBA biological aspect of ancestor; IEA electronic annotation

Genes annotated directly (2):
- purD (phosphoribosylamine--glycine ligase): enables, IEA; IBA
- purM (phosphoribosylformylglycinamidine cyclo-ligase): enables, IBA
